Disease: bacterial pneumonia
Species: Xenopus laevis
Database: Alliance of Genome Resources disease annotations
Description: A pneumonia involving inflammation of the lungs caused by bacteria.
Identifier: DOID:874
Synonyms: bacterial pneumonias; gram-negative pneumonia; pneumonia due to other gram-negative bacteria
Parent terms: is a pneumonia; is a Bacterial Lung Diseases
Child terms with annotated genes: aspiration pneumonia (1); Legionnaires' disease (4); Mycoplasma pneumoniae pneumonia (10)
Evidence codes: IEA electronic annotation

Associated genes (20):
- c3.L (complement C3 L homeolog): marker via orthology, IEA based on C3 (Hsa)
- c3.S (complement C3 S homeolog): marker via orthology, IEA based on C3 (Hsa)
- crp.2.L (C-reactive protein, pentraxin-related, gene 2 L homeolog): marker via orthology, IEA based on CRP (Hsa)
- crp.2.S (C-reactive protein, pentraxin-related, gene 2 S homeolog): marker via orthology, IEA based on CRP (Hsa)
- crp.4.L (C-reactive protein, pentraxin-related, gene 4 L homeolog): marker via orthology, IEA based on CRP (Hsa)
- crp.L (C-reactive protein, pentraxin-related L homeolog): marker via orthology, IEA based on CRP (Hsa)
- csf3.L (colony stimulating factor 3 L homeolog): marker via orthology, IEA based on CSF3 (Hsa) | implicated via orthology, IEA based on CSF3 (Hsa)
- csf3.S (colony stimulating factor 3 S homeolog): marker via orthology, IEA based on CSF3 (Hsa) | implicated via orthology, IEA based on CSF3 (Hsa)
- il1b.L (interleukin 1 beta L homeolog): implicated via orthology, IEA based on IL1B (Hsa)
- il1b.S (interleukin 1 beta S homeolog): implicated via orthology, IEA based on IL1B (Hsa)
- mbl2.L (mannose binding lectin 2 L homeolog): implicated via orthology, IEA based on MBL2 (Hsa)
- mmp9.2.L (matrix metallopeptidase 9 gene 2 L homeolog): marker via orthology, IEA based on MMP9 (Hsa)
- mmp9.2.S (matrix metallopeptidase 9 gene 2 S homeolog): marker via orthology, IEA based on MMP9 (Hsa)
- mmp9.S (matrix metallopeptidase 9 gene 1 S homeolog): marker via orthology, IEA based on MMP9 (Hsa)
- mpo.L (myeloperoxidase L homeolog): marker via orthology, IEA based on MPO (Hsa)
- mpo.S (myeloperoxidase S homeolog): marker via orthology, IEA based on MPO (Hsa)
- sftpb.L (surfactant, pulmonary-associated protein B L homeolog): implicated via orthology, IEA based on SFTPB (Hsa) | marker via orthology, IEA based on SFTPB (Hsa)
- sftpb.S (surfactant, pulmonary-associated protein B S homeolog): marker via orthology, IEA based on SFTPB (Hsa) | implicated via orthology, IEA based on SFTPB (Hsa)
- tnf.L (tumor necrosis factor L homeolog): implicated via orthology, IEA based on TNF (Hsa) | marker via orthology, IEA based on TNF (Hsa)
- tnf.S (tumor necrosis factor S homeolog): implicated via orthology, IEA based on TNF (Hsa) | marker via orthology, IEA based on TNF (Hsa)

Further genes annotated to more specific terms (5):
ace.L, ada.2.S, ada.L, ada.S, galc.L
